Transcription factor: ZBTB1 (zinc finger and BTB domain containing 1)
Species: Homo sapiens
Database: ChEA3 tissue library, cervix
Content: genes co-expressed with the factor in samples of this tissue

Co-expressed genes (300):
STX2, GABPA, FHIP2A, SOCS5, RAD17, SOCS6, CCDC39, EFCAB7, RWDD3, PCMTD1, ANKRA2, JRKL, CUL5, TLCD4-RWDD3, FEM1B, TBCEL, CEP170, RAB11FIP2, PPP4R2, DYNC1LI2, DYRK2, ARL5A, MSANTD4, C5orf24, MINDY3,
RB1CC1, CRYBG3, ARHGAP12, RBL2, ZMAT3, PPM1B, SPAST, ANKRD26, ZBTB33, VAMP4, SP3, MED23, PIK3CA, KIFAP3, SECISBP2L, GNG12, C2orf69, ZBTB41, ADD3, KRIT1, BNIP2, RASSF8, TTC3, CASD1, TYW3,
TOPORS, ZNF627, MFSD8, GOLGA4, OSGIN2, KLHL9, ZSCAN26, AP5M1, AK3P3, DYRK3, BBS10, SMAD5, ZNF184, FAM8A1, HCFC2, ZNF443, HNRNPDL, UBTD2, SOS2, UTP14C, PPP1R12A, RCBTB1, PABIR1, GOPC, TIA1,
RMDN2, NR1D2, CCDC50, PHF6, ZNF12, BRD10, UBA3, PURA, ACAP2, MAP4K5, ZNF248, OXR1, RDH14, NRIP1, LNPK, ZMYM4, RBMXL1, CIBAR1, SAMD8, TMX2P1, VN1R83P, BCLAF1, WDR26, RBM17, ZNF436,
SOS1, ZNF189, METTL4, PRPF40A, AGO4, SLC5A3, PAXBP1, ZNF449, UACA, ZBTB44, ZC3H11A, IGHVIII-44, MOSMO, YES1, RNF38, UFM1, CDC50A, AMD1, EPS15, CFAP97, FRG1GP, FAM20B, DPY19L4, IL6ST, HDHD2,
PRPF39, CTD-2331H12.5, ITPRIPL2, DORIP1, LYSMD3, REXO2, SPART, AGGF1, PCMTD2, SKIC3, RSL24D1P11, TMEM263, ZNF260, GNPDA2, LPGAT1, ANKIB1, LEPR, ANKRD18EP, ZNF33B, URI1, IGIP, HNRNPLL, DESI2, AHI1, TMEM64,
CDC37L1, RNF217, ZNF24, ZMYND11, ZNF322, RAB18, TRAPPC11, LCORL, ANAPC4, ERLEC1, PGM3, FBXO34, SS18, AC107982.4, TMED5, UBXN4, ZNF25, SMAD9, RAB6C, ZMYM2, IFT80, ZC2HC1A, OCIAD1, SESTD1, TRIM23,
SRSF11, SENP6, MAGOH2P, POLI, TOP2B, DNAJC27, ZNF420, NIN, C17orf58, ZNF254, WDSUB1, BBS12, ZNF700, ZRANB2, C8orf48, MAP4K3, PTAR1, CBR4, ADSS2, TMF1, NPIPA5, SEC22B, ZNF678, VCPIP1, RPL23AP7,
SLC25A46, KRAS, RBAK, ZNF354A, ZXDA, MYO5A, SPOPL, PHOSPHO2, TMX3, PTPN21, RIC1, KAT2B, RPRD1A, CEP290, PNISR, ZBTB6, WASHC2C, TRAF6, RAB4A, PDIK1L, SNX13, CRYGS, PPP3CB, AP1S2, MICU3,
TRAM1, TPP2, RIMBP3C, NR2C1, ZXDB, PRKD3, MSRB3, WASHC4, CCDC112, ATOSA, RPS6KB1, POLR2B, ROCK2, NCBP2, DENND11, BEND6, USO1, MDFIC, LRRC58, MAP3K4, NHLRC3, NCK1, USP47, MYSM1, IFT70A,
SPATA7, SMARCAD1, SEPTIN2, API5, EEA1, ZNF132, USP30, KIF5B, RP11-454L9.2, ARHGAP21, ZBTB34, RP11-517P14.7, MINDY2, NUFIP2, KIAA0232, AP1AR, RAB23, HPSE2, RAP2C, MAP3K7, TASOR, IFT74, WWTR1, GET1, MTERF2,
UBE2Q2, RP11-568G11.4, RP11-536L3.4, CCDC121, RHOT1, HSDL1, SSX2IP, RPS6KC1, RBM45, RHOQ, ZNF845, SESN3, ZNF823, VPS54, BMI1, RP11-219A15.1, CAMK1G, ELOCP19, CH507-9B2.9, GRIA3, YOD1, ZNF146, FBXO11, RNF146, BRMS1L
